# MTEP

Organism: Homo sapiens
Source: Probes & Drugs

Targets (4):
- CYP1A2 (cytochrome P450 family 1 subfamily A member 2): biochemical pActivity 6.3
- GRM5 (glutamate metabotropic receptor 5): allosteric modulator; biochemical pActivity 7.8; cellular pActivity 7.49
- CYP2D6 (cytochrome P450 family 2 subfamily D member 6 (gene/pseudogene)): biochemical pActivity 4.22
- MAOA (monoamine oxidase A): biochemical pActivity 4.52
